# CNTN1

Organism: Homo sapiens
Source: Enrichr library BioPlex 2017
Set type: proteins that physically interact with the named protein or belong to its complex
Resource: http://bioplex.hms.harvard.edu/

Genes (15):
- ARMC1 (armadillo repeat containing 1)
- CCNL2 (cyclin L2)
- CEACAM21 (CEA cell adhesion molecule 21)
- DGUOK (deoxyguanosine kinase)
- DNAAF2 (dynein axonemal assembly factor 2)
- GJB7 (gap junction protein beta 7)
- HAX1 (HCLS1 associated protein X-1)
- HOXB5 (homeobox B5)
- MCAM (melanoma cell adhesion molecule)
- MED21 (mediator complex subunit 21)
- NUFIP1 (nuclear FMR1 interacting protein 1)
- PCDHGB1 (protocadherin gamma subfamily B, 1)
- PCDHGC3 (protocadherin gamma subfamily C, 3)
- SIGLECL1 (SIGLEC family like 1)
- USP14 (ubiquitin specific peptidase 14)
